PMC7125019 F1
Homo sapiens, Enrichr library PFOCR Pathways 2023

Study: PMC7125019
Set type: genes read from a pathway figure of a published paper
Resource: https://pfocr.wikipathways.org/

Genes (9):
ATG13, DEPTOR, HIF1A, MLST8, MTOR, RICTOR, SGK1, ULK1, YY1
